actin cap
Homo sapiens, Gene Ontology annotations

Polarized accumulation of cytoskeletal proteins (including F-actin) and regulatory proteins in a cell. An example of this is the actin cap found in Saccharomyces cerevisiae.

Identifier: GO:0030478
Parent terms: is a cellular anatomical structure; part of cortical actin cytoskeleton
Aspect: cellular component
Evidence codes: IDA direct assay; IEA electronic annotation

Genes annotated directly (3):
- ACTR2 (actin related protein 2): located in, IEA
- GSN (gelsolin): located in, IDA (part of T cell) PMID:23575248
- WASL (WASP like actin nucleation promoting factor): located in, IEA
